serine C-palmitoyltransferase activity
Rattus norvegicus, Gene Ontology annotations

Catalysis of the reaction: L-serine + H+ + palmitoyl-CoA = 3-dehydrosphinganine + CO2 + CoA.

Identifier: GO:0004758
Parent terms: is a C-palmitoyltransferase activity
Aspect: molecular function
Evidence codes: IBA biological aspect of ancestor; IEA electronic annotation; ISO sequence orthology; ISS sequence or structural similarity

Genes annotated directly (4):
- Sptlc2 (serine palmitoyltransferase, long chain base subunit 2): contributes to, ISO | enables, IEA; ISS; IBA; ISO
- Sptssa (serine palmitoyltransferase, small subunit A): contributes to, IBA; ISO | enables, ISS; IEA; ISO
- Sptlc1 (serine palmitoyltransferase, long chain base subunit 1): contributes to, ISO | enables, ISS; IBA; ISO
- Sptlc3 (serine palmitoyltransferase, long chain base subunit 3): enables, IEA; IBA; ISO

Shown not to apply (1):
- Sptlc1 : enables, ISO
